MP:0003799 impaired macrophage chemotaxis
Mus musculus, Enrichr library MGI Mammalian Phenotype 2017

Set type: genes associated with a phenotype

Genes (35):
Angptl2, B4galt1, CCL13, Ccr2, Ccr5, Cdkn1a, Cmklr1, Csf1, Csf2, Cx3cr1, Cxcr3, Foxo6, Gpr132, Il33, Il4ra, Itga4, Itgb3, Jmjd6, Lgals3, Litaf, Mmp7, Myo9b, Ninj1, Pik3cg, Plau,
Plec, Ptges, Ptk2b, Ptn, Rel, Rock1, S100a4, Selp, Spp1, Trpv2
